Organism: Homo sapiens
Source: MSigDB 2026.2.Hs, Human Phenotype Ontology

Members (31):
- DMRT2 (doublesex and mab-3 related transcription factor 2)
- GJA5 (gap junction protein alpha 5)
- TBX5 (T-box transcription factor 5)
- GJA8 (gap junction protein alpha 8)
- ATP6V0A2 (ATPase H+ transporting V0 subunit a2)
- PSMC1 (proteasome 26S subunit, ATPase 1)
- MYCN (MYCN proto-oncogene, bHLH transcription factor)
- STAG2 (STAG2 cohesin complex component)
- PLD1 (phospholipase D1)
- PPP2CA (protein phosphatase 2 catalytic subunit alpha)
- NUP188 (nucleoporin 188)
- ALG12 (ALG12 alpha-1,6-mannosyltransferase)
- DONSON (DNA replication fork stabilization factor DONSON)
- NSD1 (nuclear receptor binding SET domain protein 1)
- GET3 (guided entry of tail-anchored proteins factor 3, ATPase)
- GNB2 (G protein subunit beta 2)
- KDM2B (lysine demethylase 2B)
- SVBP (small vasohibin binding protein)
- DSG1 (desmoglein 1)
- KLHL20 (kelch like family member 20)
- THOC6 (THO complex subunit 6)
- MED16 (mediator complex subunit 16)
- DPH2 (diphthamide biosynthesis 2)
- RNU4ATAC (RNA, U4atac small nuclear)
- DPH5 (diphthamide biosynthesis 5)
- WBP11 (WW domain binding protein 11)
- RPL3L (ribosomal protein L3 like)
- DNAJC19 (DnaJ heat shock protein family (Hsp40) member C19)
- GATA6 (GATA binding protein 6)
- MYBPC3 (myosin binding protein C3)
- MAP3K7 (mitogen-activated protein kinase kinase kinase 7)

Gene list: HP_MUSCULAR_VENTRICULAR_SEPTAL_DEFECT
Muscular ventricular septal defect. The trabecular septum is the largest part of the interventricular septum. It extends from the membranous septum to the apex and superiorly to the infundibular septum. A defect in the trabecular septum is called muscular VSD if the defect is completely rimmed by muscle. [HPO_CONTRIBUTOR:DDD_dbrown, PMID:17101870]
Exact source: HP:0011623
